Disease: cone-rod dystrophy 5
Species: Xenopus tropicalis
Database: Alliance of Genome Resources disease annotations
Description: A cone-rod dystrophy that has material basis in mutation in the PITPNM3 gene in chromosome region 17p13.2-p13.1.
Identifier: DOID:0111010
Synonyms: CORD5; PITPNM3-related condition
Parent terms: is a cone-rod dystrophy
Evidence codes: IEA electronic annotation

Associated genes (1):
- pitpnm3 (PITPNM family member 3): implicated via orthology, IEA based on PITPNM3 (Hsa)
